SP140 (SP140 nuclear body protein)
Homo sapiens, ChEA3 tissue library, lymphatic

Content: genes co-expressed with the factor in samples of this tissue

Co-expressed genes (300):
TLR10, ZNF860, BTK, BANK1, SNX29P1, CD180, FCMR, RALGPS2, CNTRL, POU2F2, ARHGAP25, NCF1B, MS4A1, PAX5, PRKCB, RP11-876N24.1, CARD11, TLR6, CLECL1, CD79B, QRSL1, BLK, IKZF3, CD22, NCKAP1L,
STRBP, PARP15, ZNF101, PLEKHA2, NPM1P25, FAM177B, HLA-DMB, GM2A, SYK, AIM2, IL24, BNIP3P41, BOD1L1, SMC6, ZNF107, GRK3, CD37, SP140L, BCL2, ZNF804A, CHD7, ARHGAP24, ZNF594, PLEKHF2, CHMP7,
ZNF737, RILPL2, LAX1, FCHSD2, LPAR5, KBTBD8, HDAC9, TTC21A, ST6GAL1, LYN, TUNAR, RUBCNL, TASL, CLEC17A, CXCR5, BEND4, NCOA3, MARCHF1, TRIM38, SLC2A11, BLNK, SPIB, SWAP70, FCGR2B, TLR7,
CD79A, OSBPL11, ZNF439, CTC-281F24.3, CDK14, TNFRSF13B, DEPDC5, MS4A14, IRF8, OSBPL10, GGA2, CEP250, SEL1L3, ATP2B1, GRAPL, SP110, GLYATL1B, SMIM14, RP11-330H6.5, POU2AF1, ANKRD13A, RHOH, ZNF253, TCEANC2, GAPT,
FCRL2, RP11-379K17.5, ZC3H12D, PPM1K, ZBTB1, IFT57, CYBB, PXK, ZNF397, KLHL14, ZSCAN29, NCF1C, STK17A, TNFAIP8, BTN1A1, RUNDC1, IFNLR1, TNFRSF13C, CSK, STX7, FCRL1, AMPD3, GRIK3, SOX11, IL18BP,
FCRL5, PPFIBP2, ORAI2, BTN2A2, SIDT1, TFEB, BCAS4, VAV1, ZNF418, AFF3, RUFY1, UIMC1, PPP1R17, HLA-DOA, BTBD6P1, RNGTT, CDCA7L, RAB30, AC010086.1, DUSP22, LRRC37A2, NAGK, PRPF3, NCF1, WNT3,
PARP1, CEPT1, YES1P1, LTO1, FCRLA, DENND5B, MFHAS1, USP6NL, RCSD1, BCL11A, STAT6, HLA-DOB, TBC1D27P, ADAMTS7P4, VHL, ANP32A, NGLY1, TUT4, ITSN2, RESF1, ERICH1, UPF2, ZNF836, GLRA3, CTD-2245F17.3,
ZNF589, CD19, APOBEC3C, SP100, RHBDD1, ARF4P4, ZFP62, CYB561A3, SNX29P2, HLA-DQA1, PLEK, ZNF395, KDM2B, JADE2, TMEM154, ICOSLG, GDF11, RP11-15H7.2, TRIM60P18, DAPP1, DHFR2, CYFIP2, COL19A1, GOLGA2P5, SLC12A3,
CD72, PLCL2, RINL, PTPRJ, ZNF506, EHD3, ATP2A3, JAZF1, DDX27, ARL11, ESR2, RP11-564A8.4, MAP3K1, PLEKHO1, ZNF256, CTD-2509G16.3, HLA-DQB1, MAP3K14, SMARCB1, CCDC191, FCRL3, MCOLN2, UGT8, HCLS1, RHBDF2,
EPS15L1, MARF1, SETBP1, TREML2, DTNBP1, SHISAL2A, E2F5, PRCD, RIC3, ZSCAN30, WDFY4, SLC5A10, MYO1E, ZSCAN12, INPP5D, CCDC42, PHF14, NIBAN3, TRIM22, ZNF184, RABEP2, SAFB2, CTB-133G6.1, PDE6B, ABI1,
ZNF587P1, ZNF791, TRIM34, ERP29, CD74, MAPKAPK5, ST3GAL5, ZNF671, ELL2P1, ZNF274, LY86, TRANK1, PHACTR1, ZNF793, HLA-DPB1, SNRPCP3, TSPAN33, ARHGAP30, MTMR4, USP4, DBNL, PDCD7, ZNF585A, MPHOSPH8, SIGLEC5,
HNRNPDL, ZNF827, PDE7A, ANXA6, HNRNPA1L3, RPL34P17, TRAF3, GPATCH11, LAPTM5, ATPAF2, GTSF1L, RP11-305B6.1, PRAG1, ARID4A, RFX5, IRF4, ELL3, FAM81A, NUP210, PTPN1, CHL1, SLTM, SIPA1L3, COL9A3, GVINP1
